Organism: Homo sapiens
Source: DISEASES (Jensen lab), knowledge channel; confidence from 1 to 5

Genes annotated directly (1):
- CDKN1C (cyclin dependent kinase inhibitor 1C): confidence 5, MedlinePlus

Term: IMAGe syndrome
A syndrome that is characterized by intrauterine growth restriction, metaphyseal dysplasia, adrenal hypoplasia congenita, genital abnormalities and has material basis in heterozygous mutation in the CDKN1C gene.
Identifier: DOID:0050885
Synonyms: Adrenal Hypoplasia, Cytomegalic Type; IMAGE; intrauterine growth restriction, metaphyseal dysplasia, adrenal hypoplasia congenita, genital abnormalities; intrauterine growth retardation, metaphyseal dysplasia, adrenal hypoplasia congenita, and genital anomalies
Parent terms: is a syndrome; is a osteochondrodysplasia; is a Urogenital Abnormalities; is a Fetal Growth Retardation; is a Adrenal Insufficiency
